GO term: phosphomannomutase activity
Species: Mus musculus
Database: Gene Ontology annotations
Description: Catalysis of the reaction: alpha-D-mannose 1-phosphate = D-mannose 6-phosphate.
Identifier: GO:0004615
Parent terms: is a intramolecular phosphotransferase activity
Aspect: molecular function
Evidence codes: IBA biological aspect of ancestor; IEA electronic annotation; IMP mutant phenotype; ISO sequence orthology; ISS sequence or structural similarity

Genes annotated directly (2):
- Pmm1 (phosphomannomutase 1): enables, IEA; ISS; IBA; ISO
- Pmm2 (phosphomannomutase 2): enables, IMP (part of GDP-mannose biosynthetic process; occurs in cytosol; has input D-mannopyranose 6-phosphate(2-); has output alpha-D-mannose 1-phosphate(2-)) PMID:27053713; IMP (part of GDP-mannose biosynthetic process; occurs in cytosol; has input D-mannose 6-phosphate; has output alpha-D-mannose 1-phosphate) PMID:27053713; IEA; IBA; 1 more
